Transcription factor: HEYL (hes related family bHLH transcription factor with YRPW motif like)
Species: Homo sapiens
Database: ChEA3 tissue library, colon
Content: genes co-expressed with the factor in samples of this tissue

Co-expressed genes (300):
RP11-51L5.5, ZNF628, RP11-108F13.2, CYP2A7, RIMKLBP1, FMO9P, FBXO47, FRG1FP, ZNF503, NRTN, TPO, CTD-3035D6.1, RP11-542C16.2, CFAP184, ADAMTS14, KCNQ4, RP11-231P20.6, CLUL1, NANOS3, PCDHA6, TMPRSS11BNL, FAM178B, HOXD12, H2BC19P, KB-226F1.4,
SLC25A27, ANKRD34A, DLX3, EIF1P3, EIF5AP2, ADAM11, SUGT1P2, NOTCH3, TMEM267, NOTCH4, AOC4P, CSTL1, LHX6, GRID1, EN1, PRELID3A, TRIM47, TWIST1, FAH, DDO, CH17-385C13.2, TOX2, RBMX2, EDNRA, PLA2G5,
COL15A1, SLC35G2, RP11-101E3.5, MAP9, SCARF2, ROR2, DBP, TREM2, AMZ2P1, PELO, NAP1L5, RAMAC, B9D1, TUBG2, ROM1, FBXL9P, COL5A3, AHDC1, RP11-488C13.1, CFAP91, CTD-2207O23.12, ZAR1, AVPR1A, CX3CL1, ADCY3,
PTMS, NDUFAF8, SH3PXD2B, NFATC4, ITGB1BP2, CHRDL2, INSYN1, PRICKLE4, ABCG4, GAS2L1, CPLX1, COL18A1, TNFRSF18, REEP1, TNFSF12, TTLL11, ANKDD1A, CALHM2, EML1, RP11-339B9.1, TEKT4P2, CAMK1, RP11-680E19.1, TAF15, MRPL14,
PI15, LAMC3, EVA1B, PSMC5, SLFN12, CHRD, AC098614.2, C1QTNF7, MTND4P30, AC087163.2, APOO, CEP19, DPH2, HSPA13, B4GALNT1, ADAMTS2, EGFEM1P, GNL1, FRMD5, LINGO1, C17orf58, PPIL1, GFY, KLC2, PPRC1,
LZTS2, EPS15L1, ANGPTL2, HCN4, LAMA5, MARCO, PACSIN3, RP11-229P13.2, ZNF512B, NLGN2, ZNF653, NT5C3B, RP11-211N8.6, DRD4, POMZP3, NDUFAF3, TRIM9, SOX7, MAGEB2, ARL14EPL, PLEKHG2, CCDC22, CHST15, QRICH1, NKX2-8,
MILR1, GSTM3P1, PUF60, CCDC3, CCDC57, ATRAID, LHX2, FBXL16, DPP9, CCDC102B, DDX39A, PDGFRB, PDE4A, SLC10A4, CCL18, RP11-301M17.1, COL3A1, SLC16A14, MTCL2, ZFYVE1, PABPN1L, EGFL6, NUMBL, PNMA1, H2BP2,
OLFML2B, TMEM161A, CTD-2349B8.1, DIABLO, ELFN2, HBE1, GABRQ, ITGAE, LIN37, GTSF1, PKN3, SGTA, LSMEM1, SGSM1, HPF1, NKX1-2, DIRAS1, LAPTM4B, GPAT2, AKAP12, M1AP, ISYNA1, RXFP3, SHISA8, VARS1,
SCAF1, CDR2L, NEFH, SLC30A2, CYP24A1, MRFAP1, CATIP, COX5BP6, PARD6G, KCNK13, POLR2G, CSAG3, GABRD, MAGEA2, SYTL3, CUEDC1, KLHL11, NXN, SLC27A6, SLC16A8, C1QTNF1, SLC22A31, COL27A1, ADAMTS10, SRGAP2,
NCDN, KHDC1L, EEF1A2, SLC1A3, HAS1, DDX54, PRRT4, NFKB2, AC138969.4, RBMXL2, RARB, TMEM221, ZNF436, MRO, LMCD1, MEIOSIN, TMEM74B, FNDC8, CFAP298, CTC-493P15.2, MAP2K7, PTH2, GNB3, ANKRD19P, SPINK6,
ST20-MTHFS, COL6A2, MKX, LTBP3, POM121C, AC026954.6, IRX4, SF3A2, TK1, RP11-11A9.1, LMX1B, ERFE, CUEDC2, USP36, PAX2, CPNE7, ZNF304, RP1-85D24.1, FAAP20, KCNN2, MAP3K6, KIFC3, OTX1, SYNGAP1, TAS2R5,
MS4A7, FKRP, BNIPL, PPP1R1A, CCNL1, GNAI1, SKI, RP11-89K11.1, PERM1, RASGEF1A, RFX2, PHOX2A, NPW, RAB42, TRPM2, ICAM5, RTN4RL2, GBX1, STMN3, AKT1S1, PNPLA5, AC007115.3, ADGRB1, DKK1, KCNH3
